Set: regulation of cell adhesion mediated by integrin (GO:0033628)
Species: Drosophila melanogaster
Database: FlyEnrichr library GO Biological Process GeneRIF Predicted zscore
Set type: genes predicted for the term from their co-expression with genes already linked to it

Genes (15):
- Cdc42 (Cell division cycle 42)
- Akap200 (A kinase anchor protein 200)
- mys (myospheroid)
- Arp3 (Actin-related protein 3)
- Shc (SHC-adaptor protein)
- Cyfip (Cytoplasmic FMR1 interacting protein)
- cpa (capping protein alpha)
- Brf (Brf RNA polymerase III subunit)
- sqh (spaghetti squash)
- AGO2 (Argonaute 2)
- Src42A (Src oncogene at 42A)
- MAPk-Ak2 (MAP kinase activated protein-kinase-2)
- Syb (Synaptobrevin)
- Mlc-c (Myosin light chain cytoplasmic)
- Septin2 (Septin 2)
